Phenotype: pharyngeal ectoderm
Species: Danio rerio
Database: ZFIN single-gene phenotypes, by affected structure or process
Identifier: ZFA:0001379
Parent terms: is a ectoderm; part of pharynx
Aspect: zebrafish anatomy

Genes whose perturbation gives this phenotype (3):
- s1pr2 (sphingosine-1-phosphate receptor 2): (increased area) s1pr2<m93/m93> ZDB-PUB-120106-5; (disorganized) s1pr2<m93/m93> ZDB-PUB-120106-5
- sox32 (SRY-box transcription factor 32): (increased area) sox32<ta56/ta56> ZDB-PUB-120106-5; (disorganized) sox32<ta56/ta56> ZDB-PUB-120106-5
- spns2 (SPNS lysolipid transporter 2, sphingosine-1-phosphate): (disorganized) spns2<b1110/b1110> ZDB-PUB-120106-5; (increased area) spns2<b1110/b1110> ZDB-PUB-120106-5
